Transcription factor: YAP6 (Yap6p)
Organism: Saccharomyces cerevisiae
Source: TFLink, small- and large-scale evidence

Targets (827):
AAD3, AAP1, AAR2, AAT2, ABM1, ACA1, ACO1, ACO2, ACT1, ADE1, ADE13, ADE17, ADE2, ADE5, ADH1, ADH4, ADH6, ADH7, ADP1, AFG3, AGE1, AGP1, AGP3, AHP1, AHT1,
AIM25, AIM29, ALD2, ALD3, ALD5, ALD6, ALF1, ALR1, ALT2, APC4, APE1, APL5, APM4, APT2, AQR1, AQY1, AQY2, ARG1, ARI1, ARL3, ARO3, ARO8, ARO9, ARP8, ASE1,
ASF1, ASF2, ASK1, ASK10, ASN1, ATG38, ATG40, ATG41, ATG7, ATP14, ATP2, ATP3, ATP4, ATP8, ATR1, AUS1, AVO1, AVT6, BAP2, BAT2, BBP1, BCK2, BDF1, BER1, BET4,
BGL2, BIM1, BIO3, BLI1, BLM10, BMH1, BMH2, BNA4, BNA6, BRE2, BRN1, BRR2, BSC1, BSC6, BST1, BUD20, BUD22, BUD7, BUL1, BUR6, CBF2, CBP1, CCC1, CCT6, CCW12,
CDC19, CDC42, CDC48, CDC8, CEM1, CET1, CFD1, CFT2, CGR1, CHD1, CHO2, CHS1, CIN1, CIN5, CIS3, CLB1, CLB3, CLN1, CLN2, CLN3, COA2, COQ6, COS111, COS3, COS5,
COS6, COS8, COX13, COX4, CSN9, CTF13, CTK1, CTM1, CTT1, CUE2, CUP9, CWP1, CYC3, CYC8, DAL1, DAL3, DAL4, DAL81, DAS1, DBR1, DCD1, DCI1, DDR2, DDR48, DEP1,
DFG5, DFR1, DGR1, DHH1, DHR2, DIP5, DLD3, DOS2, DPH6, DPL1, DPS1, DSE2, DSE4, DSF1, DUG1, DUS3, EBP2, ECL1, ECM1, ECM13, ECM22, ECM33, ECM8, EDC2, EEB1,
EFB1, EFT1, EHT1, ELP4, EMP46, ENA1, ENB1, ENO1, ENT5, ENV9, ERB1, ERG1, ERG11, ERG25, ERG26, ERG28, ERG5, ETT1, EUC1, EXG1, EXO1, FAA1, FAA3, FAA4, FAS1,
FAS2, FCY1, FCY2, FES1, FET4, FET5, FKS1, FKS3, FLC1, FLO1, FLO10, FLO11, FLO9, FLX1, FMP46, FPK1, FRD1, FRE4, FRE7, FRE8, FRQ1, FSF1, FTR1, FUI1, FUN26,
FYV1, FYV10, GAC1, GAL2, GAP1, GAS1, GAT2, GAT4, GBP2, GCG1, GCN20, GCR1, GCS1, GCV3, GDB1, GDS1, GET4, GIC2, GID8, GIP2, GLN1, GLY1, GND2, GNP1, GPA2,
GPD1, GPD2, GPG1, GPM2, GPM3, GRE2, GSM1, GSY2, GTT1, GTT3, GUP2, GVP36, GYL1, HAP1, HAP4, HAT2, HBT1, HCM1, HEK2, HEM12, HEM13, HEM4, HFI1, HIS2, HMS1,
HMS2, HNT2, HOG1, HOR7, HPF1, HPR1, HRD1, HRT1, HSC82, HSH49, HSL1, HSP104, HSP12, HSP26, HSP30, HSP31, HSP60, HSP78, HTA1, HUA2, HXK1, HXK2, HXT1, HXT11, HXT12,
HXT13, HXT14, HXT15, HXT16, HXT17, HXT2, HXT3, HXT4, HXT6, HXT7, HXT8, HXT9, ICS2, ICY1, IDP2, IES6, IKS1, ILV3, IMA2, IMA3, IMA4, IMA5, IME1, IME2, IML3,
IMP1, IMP4, INM1, INN1, IPK1, IPT1, IRA2, IRC13, IRC15, IRC24, ISA1, ISD11, ISF1, ISU2, IWR1, IXR1, IZH2, IZH3, JEN1, JID1, JLP2, KAE1, KAP114, KAR2, KCC4,
KEL2, KES1, KNS1, KRE33, KTI12, LAG1, LAG2, LAS17, LCB1, LCL1, LIP1, LRE1, LSM5, LST8, LTV1, LYS1, LYS20, LYS9, MAD2, MAE1, MAK16, MAK32, MAL32, MAM3, MATALPHA1,
MATALPHA2, MCD1, MCD4, MCH4, MCH5, MCM1, MCM22, MCM3, MCM7, MDH2, MDJ1, MET28, MFA2, MFG1, MGA1, MGA2, MID2, MIG2, MIG3, MIT1, MKC7, MLS1, MMT1, MMT2, MNN1,
MNN4, MNS1, MNT3, MOB2, MOD5, MON1, MOT3, MPS2, MRP10, MRPL24, MRS1, MRS2, MRX10, MSB2, MSB3, MSC1, MSG5, MSN4, MSR1, MTC1, MTD1, MTF1, MUS81, NAB6, NAF1,
NCA3, NCE102, NDE1, NDL1, NDT80, NFU1, NMA1, NOC4, NOG2, NQM1, NRG1, NTH1, NUP120, NUP2, OAC1, OCA5, ODC2, OLA1, OM14, ORC6, OSM1, OXA1, OYE2, PAL1, PAM16,
PAM18, PBP1, PCL1, PCL2, PDC1, PDR11, PEA2, PEP7, PET494, PET54, PET9, PEX21, PFK2, PFS1, PGK1, PGS1, PHD1, PHM6, PHM7, PHO5, PHO81, PHO89, PIG2, PIR1, PIR3,
PKP1, PKR1, PLB1, PLB3, PML1, PMP1, PMP2, POG1, POL5, POP3, PPH21, PRC1, PRE1, PRE10, PRE7, PRI2, PRP3, PRR2, PRY1, PSA1, PSD1, PSF1, PSH1, PTK1, PTR2,
PUF6, PUT4, PXA1, QCR9, QDR1, QDR2, RAD16, RAD23, RAD55, RAD61, RAP1, RCE1, RCF2, RCK1, RCR1, RDL1, RDR1, RDS1, REC102, REE1, REH1, RGI2, RGS2, RHO3, RHO5,
RIB1, RIM4, RIO1, RKR1, RLM1, RMA1, RNA1, RNR4, RNT1, RNY1, ROX1, ROY1, RPA34, RPF1, RPI1, RPL10, RPL11A, RPL11B, RPL13A, RPL13B, RPL14A, RPL15A, RPL15B, RPL16B, RPL18A,
RPL18B, RPL19A, RPL19B, RPL20A, RPL20B, RPL23A, RPL24A, RPL26A, RPL26B, RPL27B, RPL28, RPL3, RPL30, RPL31A, RPL31B, RPL33A, RPL33B, RPL34B, RPL35B, RPL37B, RPL38, RPL41A, RPL42A, RPL42B, RPL43B,
RPL6B, RPL9B, RPN4, RPP2A, RPS0A, RPS0B, RPS10A, RPS12, RPS15, RPS16A, RPS19A, RPS1A, RPS2, RPS20, RPS21A, RPS21B, RPS25A, RPS25B, RPS26A, RPS26B, RPS29B, RPS3, RPS31, RPS4A, RPS5,
RPS6B, RPT2, RPT4, RPT5, RRB1, RRP14, RRP43, RRP9, RSB1, RSC3, RSF2, RSM10, RSM26, RSM7, RSN1, RTA1, RTS3, RVS161, RXT3, SAP1, SAP4, SBH1, SBH2, SBP1, SCO2,
SCT1, SCW10, SCW4, SDS3, SEC10, SEC11, SEC12, SEC24, SEC31, SEC4, SEC59, SED1, SEM1, SEN2, SER3, SET4, SFC1, SFG1, SFK1, SFP1, SFT1, SGA1, SGO1, SHM2, SHR5,
SIA1, SIC1, SIM1, SIP18, SIR1, SIS1, SIT4, SKI3, SKP1, SLG1, SLH1, SLI1, SLM4, SLP1, SLU7, SMA2, SMB1, SME1, SMT3, SNA2, SND1, SNF11, SNF12, SNQ2, SNZ2,
SOK2, SOL1, SOL4, SOP4, SOR1, SOR2, SPC1, SPC25, SPC98, SPL2, SPO19, SPO20, SPO73, SPR28, SPR3, SPS1, SPS2, SPT7, SQS1, SRB5, SRL1, SRL3, SRP1, SRV2, SSA1,
SSA2, SSA4, SSB1, SSD1, SSE2, SSM4, SSN8, SST2, STD1, STE6, STI1, STL1, STO1, STP4, SUM1, SUN4, SUR2, SUT1, SUT2, SWH1, SWI1, SWI4, SWS2, SYC1, SYP1,
TAF13, TAF7, TAT1, TCB2, TDA6, TDA8, TDH1, TDH2, TDH3, TEC1, TEF1, TEM1, TEN1, TFA1, TFS1, THI4, THI72, TIM11, TIM21, TIP1, TIP20, TIP41, TIR1, TIR2, TIR3,
TKL2, TMA10, TMA20, TOM7, TOP2, TOS3, TOS8, TPO2, TPO3, TPO4, TRP2, TRS31, TRZ1, TSL1, TSR1, TUF1, TVP23, TY1A-LR2, TY1B-ML1, TY2B-DR1, UBP7, UBX6, UFD2, UFO1, UGA2,
UIP4, UME6, URA10, URA8, USV1, UTP10, UTP25, UTR2, VAN1, VHR1, VOA1, VPS25, VPS33, VPS53, VPS72, VRG4, VTC2, WHI2, WHI3, WHI4, WSC2, WSC4, WTM1, XBP1, XKS1,
YAP1, YAP5, YAP6, YEA6, YEF1, YEH1, YEN1, YET2, YHB1, YHK8, YIM1, YIM2, YKU70, YML6, YPS3, YPT32, YRF1-1, YRF1-3, YRF1-5, YRF1-6, YRO2, YTA12, YTM1, YVC1, ZEO1,
ZRG8, ZWF1
